Organism: Mus musculus
Source: miEAA, miRTarBase mature

microRNAs (4):
mmu-miR-17-5p mmu-miR-190a-5p mmu-miR-19b-3p mmu-miR-7b-5p

microRNA set: Plagl2
